neutrophil homeostasis
Danio rerio, Gene Ontology annotations

The process of regulating the proliferation and elimination of neutrophils such that the total number of neutrophils within a whole or part of an organism is stable over time in the absence of an outside stimulus.

Identifier: GO:0001780
Parent terms: is a leukocyte homeostasis; is a myeloid cell homeostasis
Child terms with annotated genes: neutrophil apoptotic process (1); neutrophil clearance (1)
Aspect: biological process
Evidence codes: IMP mutant phenotype

Genes annotated directly (3):
- gbp4 (guanylate binding protein 4): acts upstream of or within, IMP PMID:27363812
- nr4a3 (nuclear receptor subfamily 4, group A, member 3): acts upstream of or within, IMP PMID:28637666
- myb (MYB proto-oncogene, transcription factor): acts upstream of or within, IMP PMID:36300552

Further genes annotated to more specific terms (2):
sema3fb, vps18
